# schizophrenia 4

Organism: Homo sapiens
Source: Alliance of Genome Resources disease annotations
Evidence codes: IAGP association of genotype and phenotype

A schizophrenia that has material basis in an autosomal dominant mutation of the PRODH gene on chromosome 22q11.21.

Associated genes (1):
- PRODH (proline dehydrogenase 1): implicated, IAGP

Identifier: DOID:0070080
Synonyms: SCHIZOPHRENIA SUSCEPTIBILITY LOCUS, CHROMOSOME 22q11-RELATED; SCZD4
Parent terms: is a autosomal dominant disease; is a schizophrenia
